# neuron projection branch point

Organism: Mus musculus
Source: Gene Ontology annotations
Aspect: cellular component
Evidence codes: ISO sequence orthology

The location where a secondary projection arises from a neuron projection.

Genes annotated directly (1):
- Baiap2 (brain-specific angiogenesis inhibitor 1-associated protein 2): located in, ISO

Identifier: GO:0061845
Parent terms: is a cellular anatomical structure; part of neuron projection
